GO term: vacuolar protein processing
Species: Sus scrofa
Database: Gene Ontology annotations
Description: Protein processing that takes place in the vacuole. Most protein processing in the vacuole represents proteolytic cleavage of precursors to form active enzymes.
Identifier: GO:0006624
Parent terms: is a protein processing
Aspect: biological process
Evidence codes: IBA biological aspect of ancestor

Genes annotated directly (1):
- LGMN (legumain): involved in, IBA
